heterocycle biosynthetic process (GO:0018130)
Drosophila melanogaster, FlyEnrichr library GO Biological Process 2018

Set type: genes annotated to a Gene Ontology biological process

Genes (28):
- car (carnation)
- yellow-f2 (yellow-f2)
- cin (cinnamon)
- or (orange)
- kar (karmoisin)
- w (white)
- cn (cinnabar)
- cd (cardinal)
- P5CS (Delta[1]-pyrroline-5-carboxylate synthase)
- lt (light)
- mal (maroon-like)
- p (pink)
- yellow-f (yellow-f)
- v (vermilion)
- Uba4 (Ubiquitin-like activating enzyme 4)
- bw (brown)
- st (scarlet)
- t (tan)
- Rab32 (Rab32)
- Las (Lipoic acid synthase)
- Mocs1 (Molybdenum cofactor synthesis 1)
- ca (claret)
- g (garnet)
- cm (carmine)
- dor (deep orange)
- z (zeste)
- rb (ruby)
- Uro (Urate oxidase)
